hypertrophic cardiomyopathy 10
Danio rerio, Alliance of Genome Resources disease annotations

A familial hypertrophic cardiomyopathy that has material basis in mutation in the MYL2 gene.

Identifier: DOID:0110316
Synonyms: Cardiomyopathy, Hypertrophic, Mid-Left Ventricular Chamber Type, 2; CMH10; familial hypertrophic cardiomyopathy 10; FAMILIAL ISOLATED RESTRICTIVE CARDIOMYOPATHY
Parent terms: is a familial hypertrophic cardiomyopathy
Evidence codes: IEA electronic annotation

Associated genes (6):
- mylpfa (myosin light chain, phosphorylatable, fast skeletal muscle a): implicated via orthology, IEA based on Mlc2 (Dme)
- mylpfb (myosin light chain, phosphorylatable, fast skeletal muscle b): implicated via orthology, IEA based on Mlc2 (Dme)
- myl2a (myosin, light chain 2a, regulatory, cardiac, slow): implicated via orthology, IEA based on MYL2 (Hsa), Mlc2 (Dme)
- myl10 (myosin, light chain 10, regulatory): implicated via orthology, IEA based on Mlc2 (Dme)
- myl7 (myosin, light chain 7, regulatory): implicated via orthology, IEA based on Mlc2 (Dme)
- myl2b (myosin, light chain 2b, regulatory, cardiac, slow): implicated via orthology, IEA based on MYL2 (Hsa), Mlc2 (Dme)
